GO term: oxidoreductase activity, acting on a sulfur group of donors, disulfide as acceptor
Species: Macaca mulatta
Database: Gene Ontology annotations
Description: Catalysis of an oxidation-reduction (redox) reaction in which a sulfur-containing group acts as a hydrogen or electron donor and reduces disulfide.
Identifier: GO:0016671
Synonyms: oxidoreductase activity, acting on sulphur group of donors, disulphide as acceptor
Parent terms: is a oxidoreductase activity, acting on a sulfur group of donors
Child terms with annotated genes: peptide-methionine (S)-S-oxide reductase activity (2); protein-disulfide reductase (glutathione) activity (4); peptide-methionine (R)-S-oxide reductase activity (3); L-methionine (S)-S-oxide reductase activity (2); L-methionine (R)-S-oxide reductase activity (3)
Aspect: molecular function
Evidence codes: IBA biological aspect of ancestor; IEA electronic annotation

Genes annotated directly (4):
- DNAJC10 (DnaJ heat shock protein family (Hsp40) member C10): enables, IEA; IBA
- IFI30 (IFI30 lysosomal thiol reductase): enables, IEA
- MSRB2 (methionine sulfoxide reductase B2): enables, IEA
- MSRB3 (methionine sulfoxide reductase B3): enables, IEA

Further genes annotated to more specific terms (6):
- TXNDC12 (thioredoxin domain containing 12)
- CLIC3 (chloride intracellular channel 3)
- MSRA (methionine sulfoxide reductase A)
- F7FG46
- PRSS55 (serine protease 55)
- MSRB1 (methionine sulfoxide reductase B1)
